GO term: protein localization to ciliary membrane
Species: Gallus gallus
Database: Gene Ontology annotations
Description: A process in which a protein is transported to, or maintained in, a location within a ciliary membrane.
Identifier: GO:1903441
Synonyms: protein localisation in ciliary membrane; protein localisation to ciliary membrane; protein localization in ciliary membrane
Parent terms: is a protein localization to cilium; is a protein localization to membrane; is a protein localization to cell periphery
Child terms with annotated genes: receptor localization to non-motile cilium (2)
Aspect: biological process
Evidence codes: IEA electronic annotation

Genes annotated directly: involved in, IEA (7):
- BLOC1S6 (biogenesis of lysosomal organelles complex 1 subunit 6)
- EXOC4 (exocyst complex component 4)
- EXOC7 (exocyst complex component 7)
- GGA1 (golgi associated, gamma adaptin ear containing, ARF binding protein 1)
- IFT20 (intraflagellar transport 20)
- RABEP1 (rabaptin, RAB GTPase binding effector protein 1)
- TRIP11 (thyroid hormone receptor interactor 11)

Further genes annotated to more specific terms (2):
- ARL13A (ADP ribosylation factor like GTPase 13A)
- ARL13B (ADP ribosylation factor like GTPase 13B)
